Relations of Homo sapiens TDRD9 in MSigDB transcription factor motif sets, through Pathway Commons

TDRD9 has its expression controlled by STAT4.